Organism: Homo sapiens
Source: Harmonizome dataset COSMIC Cell Line Gene CNV Profiles
Set type: cell line
Association: gene-cell line associations by copy number variation of gene across cell lines
Measurement: copy number variation by microarray

High copy number (8):
- POTEM (POTE ankyrin domain family member M)
- OR11H2 (olfactory receptor family 11 subfamily H member 2)
- OR4M1 (olfactory receptor family 4 subfamily M member 1)
- OR4Q3 (olfactory receptor family 4 subfamily Q member 3)
- OR4K5 (olfactory receptor family 4 subfamily K member 5)
- OR4K1 (olfactory receptor family 4 subfamily K member 1)
- OR4K2 (olfactory receptor family 4 subfamily K member 2)
- OR4N2 (olfactory receptor family 4 subfamily N member 2)

Low copy number (7):
IGLL5, SMPX, KLHL34, CNKSR2, FAM47C, MIR650, ADAM6

Gene list: CESS
